GO term: negative regulation of platelet-derived growth factor receptor-alpha signaling pathway
Species: Bos taurus
Database: Gene Ontology annotations
Description: Any process that stops, prevents or reduces the frequency, rate or extent of platelet-derived growth factor receptor-alpha signaling pathway.
Identifier: GO:2000584
Synonyms: negative regulation of alphaPDGF receptor signaling pathway; negative regulation of PDGF receptor-alpha signaling pathway; negative regulation of platelet-derived growth factor receptor-alpha signalling pathway
Parent terms: is a negative regulation of platelet-derived growth factor receptor signaling pathway; is a regulation of platelet-derived growth factor receptor-alpha signaling pathway
Regulates: negatively regulates platelet-derived growth factor receptor-alpha signaling pathway
Aspect: biological process
Evidence codes: ISS sequence or structural similarity

Genes annotated directly (1):
- ADIPOQ (adiponectin, C1Q and collagen domain containing): involved in, ISS
